Organism: Mus musculus
Source: miEAA, GO Annotations indirect mature

microRNAs (6):
mmu-miR-24-3p mmu-miR-26a-5p mmu-miR-340-5p mmu-miR-34b-5p mmu-miR-758-3p mmu-miR-9-5p

microRNA set: neutrophil degranulation (GO:0043312)
